Disease: periodontal disease
Species: Caenorhabditis elegans
Database: Alliance of Genome Resources disease annotations
Description: A mouth disease that is relating to or affecting the structures surrounding and supporting the teeth.
Identifier: DOID:3388
Synonyms: disease of supporting structures of teeth; parodontoses; parodontosis; periodontal diseases; periodontium disorder; pyorrhea alveolaris
Parent terms: is a mouth disease
Child terms with annotated genes: Kindler syndrome (1); peri-implant disease (4); gingival disease (4); periodontitis (27)
Evidence codes: IEA electronic annotation

Associated genes (1):
- pvf-1 (Platelet-derived growth factor (PDGF) family profile domain-containing protein): marker via orthology, IEA based on Pdgfb (Rno)

Further genes annotated to more specific terms (32):
apl-1, C05C9.1, C06E8.5, ced-10, cyn-1, cyn-2, cyn-3, cyn-7, daf-12, F01G10.10, F11E6.8, F26E4.7, gap-2, gsp-1, gst-10, gst-23, hmg-1.2, K03B8.6, nep-2, nhr-48, pat-3, soc-2, sos-1, T19C3.5, T22F3.12,
tbc-2, twk-46, unc-112, zmp-2, zmp-3, zmp-5, zmp-6
